ZBTB22 (zinc finger and BTB domain containing 22)
Homo sapiens, ChEA3 tissue library, innate immunity

Content: genes co-expressed with the factor in samples of this tissue

Co-expressed genes (300):
CC2D1B, ZNF513, GRINA, CANT1, IL4R, UBE2Z, KHNYN, HPS6, CYTH1, RING1, RAB35, RNF31, LACTB, RELA, NDST2, TICAM1, UNC93B1, CDK9, ZDHHC5, PIP4P1, ZNF319, TOR4A, PLEKHM2, DLST, GPR137B,
IFNAR2, RELB, LMF2, SBNO2, NAPA, CCDC71, MOGS, KDM8, VPS37C, AP5B1, WBP2, ELF4, N4BP1, STX5, SIRPA, PSEN1, NFKB2, SLC9A8, RXRB, ZMYND15, UBE2Q1, SMURF1, NECTIN2, DCAF15, ZNF710,
NINJ1, C6orf47, PIK3R5, RHBDF2, C11orf68, SPINDOC, ISY1-RAB43, ARL8A, APH1A, IKBKG, BCL3, CNOT11, SMAD7, ZBTB42, GRAMD1A, LRP10, ARHGEF11, SRF, MTCH1, PGAP6, OPLAH, IL10RA, LEMD2, TRPC4AP, RNF19B,
TMEM127, SLC43A2, ZSWIM8, PDE4A, ZNF707, KCMF1, EMILIN2, MGAT2, FUT4, SNX9, SUSD6, ANAPC2, TXNDC11, GORAB, FTH1, ABI1, PITPNA, PLD2, PNRC1, TMEM50A, OTUD5, MED25, VAV1, MAP3K11, LYN,
SZRD1, GNA15, BTD, MAFK, GMIP, DRAM1, GUCD1, ARHGEF10L, RAB43, BTBD6, ARHGEF2, MOB3C, TFE3, EHD4, RIPK1, PPP1R18, TMEM106A, OGFR, TRIM26, RNF185, ZNF646, GPSM3, CBLN3, ARID5A, CCNYL1,
PDE4DIP, LAMB3, ATF5, SMG9, SRC, SMIM3, FLVCR2, TNFAIP2, ARL8B, CHST7, MEPCE, ZC3H12A, EHBP1L1, FMO4, PPP1R3D, ANTXR2, PILRA, NFE2L2, LILRB4, TDRD7, CEBPB, NFKBIE, PRKCD, LITAF, PARP12,
KLF9, HDAC10, SLC2A6, CCDC71L, PPTC7, ZNF787, BAHD1, IRF5, PIM3, RAB5C, TOM1, ELL2, DTX2, MAN2B1, PCNX3, VPS9D1, PPP1R12C, NR1H2, C8orf82, STAT5B, TESK1, ABCD1, WI2-1896O14.1, SCARF1, NECAP2,
SNX33, MSC, ZNF784, CHFR, TNIP2, ATG4D, CD44, SQOR, ZNRF2, C8orf58, SPATA2, ELK1, STK40, PTPN1, CERS2, CTSZ, ELL, DSE, NUP62, AMBRA1, TMEM259, TNIP1, A4GALT, SLC35D2, UPF1,
DAPK1, SOD2, RP11-111K18.1, TMEM185B, RP11-443P15.2, POLG, IER5, SLC4A2, MARCHF2, TJAP1, TRIP10, TLNRD1, TP53INP2, PHRF1, TMEM214, PHF1, SCAF1, EMC10, RP11-2C24.9, ARAF, HLA-A, RAB4B, RUNX3, FKRP, ARRB2,
EML3, FTL, ANKLE2, CDC42SE1, PPP3CC, NFKB1, PLAUR, RP11-274B21.12, TJP2, TNFRSF1A, GAB2, NRBP1, DNASE1L1, DNAJB12, PLK3, TEPSIN, ABR, SERTAD3, LILRB2, PI4K2A, PLEKHO1, B4GALT1, CPTP, BCL2L1, SLC10A3,
RALY, BTN2A1, PLIN3, TMEM62, SRGN, HLX, CAPNS1, GAA, TRAF1, KCTD21, DNAJC25-GNG10, NPLOC4, AC006449.1, AC006449.2, TMEM123, GLA, GPR132, PARP10, FBXL12, ICAM1, WTAP, IFNGR2, RASSF3, SHFL, HLA-B,
HOMEZ, MGAT1, IRAK2, TRAF3IP2, TPRA1, METRNL, C8orf76, TSPAN33, MUL1, GPAT4, ADPGK, RFFL, CDIPT, FAM120AOS, CTDP1, ZNFX1, ADORA2A, ZNF598, GNB2, FMNL3, USP19, KAT5, TMBIM1, HCK, SPPL2A
